GSK467
Homo sapiens, Probes & Drugs

Targets (9):
- KDM4C (lysine demethylase 4C): biochemical pActivity 5.8; cellular pActivity 5.5
- KDM4A (lysine demethylase 4A): biochemical pActivity 6.2
- KDM5D (lysine demethylase 5D): biochemical pActivity 7.11
- KDM3A (lysine demethylase 3A): biochemical pActivity 4.47
- KDM5C (lysine demethylase 5C): biochemical pActivity 5.4; cellular pActivity 5.6
- KDM4E (lysine demethylase 4E): biochemical pActivity 6.3
- KDM5A (lysine demethylase 5A): biochemical pActivity 7.62
- KDM4D (lysine demethylase 4D): biochemical pActivity 6.4
- KDM5B (lysine demethylase 5B): biochemical pActivity 7.58
